GO term: phospholipid metabolic process
Species: Gallus gallus
Database: Gene Ontology annotations
Description: The chemical reactions and pathways involving phospholipids, any lipid containing phosphoric acid as a mono- or diester.
Identifier: GO:0006644
Synonyms: phospholipid metabolism
Parent terms: is a lipid metabolic process; is a organophosphate metabolic process
Child terms with annotated genes: glycerophospholipid metabolic process (199); sphingomyelin metabolic process (15); phospholipid biosynthetic process (140); phospholipid catabolic process (30); geranyl diphosphate metabolic process (2); geranylgeranyl diphosphate metabolic process (5); farnesyl diphosphate metabolic process (3); isopentenyl diphosphate metabolic process (4); dimethylallyl diphosphate metabolic process (1)
Aspect: biological process
Evidence codes: IBA biological aspect of ancestor; IEA electronic annotation

Genes annotated directly (3):
- CLN8 (ceroid-lipofuscinosis, neuronal 8): involved in, IBA; IEA
- GDE1 (glycerophosphodiester phosphodiesterase 1): involved in, IBA
- PLB1 (phospholipase B1): involved in, IBA

Genes annotated directly: involved in, IEA (20):
- A0A8V0ZHX9
- A0A8V0ZLT6
- A0A8V1A6N8
- ANGPTL3 (angiopoietin like 3)
- BLOC1S6 (biogenesis of lysosomal organelles complex 1 subunit 6)
- CYP2W2 (cytochrome P450, family 2, subfamily W, polypeptide 2)
- LCAT (lecithin-cholesterol acyltransferase)
- LOC100859906 (CDP-diacylglycerol--serine O-phosphatidyltransferase-like)
- MBOAT2 (membrane bound O-acyltransferase domain containing 2)
- OC90 (otoconin 90)
- PLA2G10 (phospholipase A2 group X)
- PLA2G10L (phospholipase A2 group X like)
- PLA2G12A (phospholipase A2 group XIIA)
- PLA2G12B (phospholipase A2 group XIIB)
- PLA2G2A (phospholipase A2 group IIA)
- PLA2G2E (phospholipase A2 group IIE)
- PLA2G5 (phospholipase A2 group V)
- PLPP1 (phospholipid phosphatase 1)
- PLPP3 (phospholipid phosphatase 3)
- PROCA1 (protein interacting with cyclin A1)

Genes annotated directly: involved in, IEA; IBA (7):
PLPP5 PLPPR3 PLPPR4 PLPP2 PLPP4 PLPPR5 PLPPR1

Further genes annotated to more specific terms (224):
PGAP4, ENPP7, PNPLA7, NR1H3, ASAH1, PTDSS1, PIGH, SLC30A5, PIK3CD, ABHD4, PTDSS2, PIBPPDD4L, PLA2G15, KDSR, NUS1, PEMT, PLA2G4EL2, DHRSX, SMPD1, GPAM, LOC121108934, GPAT3, SYNJ2, PLA2G4EL6, LIPH,
PIGL, INPP5F, PIP5K1A, DGKD, ABHD3, PLCE1, PMVK, PIK3CG, PIP4K2A, CAPNS2, PIGM, PGAP3, PIK3C3, PIGX, PIGY, LOC428870, CDS2, PTPMT1, IP6K2, INPPL1B, AGPAT2, ABCA3, SRD5A3, EFR3B, PIGC,
PLCB2, IMPAD1, LPCAT3, DPM1, PLCG1L, CHPT1, DGKI, LOC771552, ABHD12B, DPM2, PLD6, SGMS1, PIP4K2C, FDFT1, HDHD5, LOC423229, IMPA1, INPP5E, LOC771560, INPPL1A, MTMR6, PIGP, A0A8V0YSP1, PGAP2, FAR1,
GGPS1, PLA2G4A, PRR29, MTMR4, PI4K2A, GPAT4, DGKE, LOC423226, DGKZ, ABHD1, HDHD5L, BECN1, ABHD12, ABHD8, PIP5K1C, ETNK2, DGKA, UVRAG, PIGW, PIK3C2B, CRLS1, MVD, PLCG2, PIGQ, PLA2G4B,
PIKFYVE, LPIN1, TATDN3, PIK3R4, SMPD3, BPNT1, INPP4A, LPGAT1, PTEN, PLA2G7, PITPNM2, PIP5K1B, PIK3CB, PLCH1, CDS1, MTMR2, SELENOI2, PIGF, SYNJ1, A0A8V0X6Q3, VAC14, PLCG1, SPTLC1, PIP4P1, ITPKA,
CETP, MPPE1, MTMR3, DGKK, IP6K3, IP6K1, INPP4B, CHKA, MTMR1, PISD, LCLAT1, ISYNA1, ATG14, PCYT1A, HMGCS1, SMPDL3B, NAPEPLD, TMEM55A, TTC7A, HRASLS, MTMR7, PI4KA, PIGA, INPP1, PLCH2,
MTMR9LP, INPP5B, PITPNM1, PLA2G4F, FDPS, APOA1, PIP4K2B, IMPA2, DOLK, DHDDS, ATM, ETNK1, LPCAT1, ITPKC, PIGU, PLCL1, DGKH, PI4K2B, SMPD4, PCYT2, AGPAT1, OSBP, MTMR8, PGS1, FAM126A,
PIK3CA, GPAT2, ARV1, PGP, PI4KB, MVK, CWH43, PIGB, PIK3C2G, DGKQ, SMG1, SGMS2, CEPT1, TNFAIP8L3, DGKG, INPP5A, PLCL2, HADHA, GNPAT, INPP5D, PIGV, LIPI, PIGZ, SELENOI, OCRL,
PIGN, INPP5J, INPP5K, CERT1, PNPLA6, CERS1, CHRM4, PIK3C2A, AGPAT5, SERAC1, NAAA, PIGO, PLCB1, PCYT1B, PLD1, DGKB, TAMM41, APOA4, SMPD2, FIG4, PLCD1, PRDX6, ENPP2, PIGG
